Set: Hyperthermia induced defects
Species: Homo sapiens
Database: Enrichr library Rare Diseases AutoRIF ARCHS4 Predictions
Set type: genes associated with a disease
Resource: https://amp.pharm.mssm.edu/geneshot/

Genes (200):
ABCD1, ABR, ACSL1, ADGRE2, ADORA2A, AMPD3, ANXA11, AP5B1, APOL6, AQP9, ARAP1, ARHGAP31, ARHGEF10L, ARHGEF11, ARHGEF2, ARL8A, B4GALT5, BCL3, BCL6, C1QA, C1QC, C3AR1, C5AR1, CASP5, CCR1,
CCR5, CCRL2, CD14, CD163, CD274, CD4, CD68, CEBPB, CHMP4B, CHST15, CMPK2, CREG1, CSF1R, CTSB, CTSD, CTSS, CTSZ, CYTH1, DENND5A, DHX58, DRAM1, EFHD2, EHBP1L1, EHD1, ELF4,
ELL, EMILIN2, FCGRT, FLVCR2, FOSL2, FURIN, GAA, GAK, GBP1, GBP2, GNAI2, GPR84, GRAMD1A, GRINA, GRN, HCK, HELZ2, ICAM1, IER3, IFI30, IFIT2, IFIT3, IFNGR2, IGF2R, IL10RA,
IL13RA1, IL1RN, IL27, IRAK2, IRF5, ISY1-RAB43, ITGAX, KLF13, LACTB, LAMP1, LAP3, LGALS9, LILRB1, LILRB2, LILRB3, LILRB4, LITAF, LRP10, LYN, MAN2B1, MAP2K3, MAPKAPK2, METRNL, MGAT1, MINK1,
MMP19, MOB3C, MSC, MVP, MX2, MYO9B, N4BP1, NCF2, NFKB1, NFKB2, NFKBIE, NINJ1, NOD2, NPL, NUCB1, OAS2, OASL, OGFR, OGFRL1, OSCAR, PARP10, PARP12, PARP14, PFKFB3, PIK3AP1,
PIK3R5, PILRA, PIM3, PLAUR, PLEKHM2, PLEKHO1, PLEKHO2, PML, PNPLA6, PPARD, PRKACA, PRKCD, PSAP, PTPN1, RAB35, RAB5C, RAB7B, RAPGEF1, RASSF4, RELB, RIPK1, RNF19B, RSAD2, RXRA, SBNO2,
SIGLEC1, SIGLEC9, SIRPA, SLAMF7, SLC15A3, SLC2A6, SLC43A2, SLC66A2, SOCS3, SOD2, SPHK1, SPI1, SPSB1, SQOR, SRC, STAB1, STAT6, STK40, STX11, SUSD6, TAP1, TBC1D2B, TCIRG1, TEP1, TFE3,
THEMIS2, TICAM1, TLN1, TLR2, TLR4, TMBIM1, TMEM127, TNFAIP2, TNFRSF14, TNFRSF1B, TNIP1, TOM1, TPCN1, TPP1, TRAF1, TRIM25, TRIP10, TYMP, UNC93B1, USF2, VASP, WDTC1, ZC3H12A, ZNF710, ZNFX1
